# testosterone dehydrogenase (NAD+) activity

Organism: Mus musculus
Source: Gene Ontology annotations
Aspect: molecular function
Evidence codes: IBA biological aspect of ancestor; IDA direct assay; IEA electronic annotation; ISO sequence orthology; ISS sequence or structural similarity

Catalysis of the reaction: testosterone + NAD+ = androst-4-ene-3,17-dione + NADH.

Genes annotated directly (6):
- Dhrs9 (dehydrogenase/reductase 9): enables, ISS; IBA; IEA; ISO
- Hsd17b1 (hydroxysteroid (17-beta) dehydrogenase 1): enables, ISO; IEA
- Hsd17b10 (hydroxysteroid (17-beta) dehydrogenase 10): enables, IEA; ISS; ISO
- Hsd17b2 (hydroxysteroid (17-beta) dehydrogenase 2): enables, IEA; ISS; IBA; ISO
- Hsd17b6 (hydroxysteroid (17-beta) dehydrogenase 6): enables, IDA PMID:10537158; IEA; ISO
- Hsd17b8 (hydroxysteroid 17-beta dehydrogenase 8): enables, IDA PMID:9712896; IEA

Genes annotated directly: enables, ISO (10):
- Akr1c14 (aldo-keto reductase family 1, member C14)
- Akr1c13 (aldo-keto reductase family 1, member C13)
- Hsd17b3 (hydroxysteroid (17-beta) dehydrogenase 3)
- Akr1c20 (aldo-keto reductase family 1, member C20)
- Akr1c19 (aldo-keto reductase family 1, member C19)
- Akr1c6 (aldo-keto reductase family 1, member C6)
- Akr1c21 (aldo-keto reductase family 1, member C21)
- Akr1cl (aldo-keto reductase family 1, member C-like)
- Akr1c18 (aldo-keto reductase family 1, member C18)
- Akr1c12 (aldo-keto reductase family 1, member C12)

Identifier: GO:0047035
Synonyms: testosterone 17-beta-dehydrogenase (NAD+) activity; testosterone 17b-dehydrogenase activity
Parent terms: is a 17-beta-hydroxysteroid dehydrogenase (NAD+) activity
